retinitis pigmentosa 54
Rattus norvegicus, Alliance of Genome Resources disease annotations

A retinitis pigmentosa that has material basis in mutation in the C2ORF71 gene on chromosome 2p23.

Identifier: DOID:0110364
Synonyms: C2ORF71 & PCARE-RELATED DISORDERS; PCARE-RELATED DISORDERS; Rod-cone dysplasia 4; RP54
Parent terms: is a retinitis pigmentosa
Evidence codes: IEA electronic annotation

Associated genes (1):
- Pcare (photoreceptor cilium actin regulator): implicated via orthology, IEA based on PCARE (Hsa), Pcare (Mmu)
